Organism: Homo sapiens
Source: Rat Genome Database disease ontology annotations
Evidence codes: IAGP association of genotype and phenotype

Genes annotated directly (1):
- NFIB (nuclear factor I B): IAGP from ClinVar; IAGP from OMIM; IAGP from ClinVar PMID:25741868; 1 more

Disease: MACROCEPHALY, ACQUIRED, WITH IMPAIRED INTELLECTUAL DEVELOPMENT
Identifier: DOID:9002787
Synonyms: acquired macrocephaly with impaired intellectual development; MACID; MACROCEPHALY, ACQUIRED, WITH MENTAL RETARDATION
Parent terms: is a intellectual disability; is a Macrocephaly
